Structure: vasculature of seminal vesicle
Species: Mus musculus
Database: Alliance of Genome Resources curated wild-type expression
Identifier: EMAPA:30797
Parent terms: part of seminal vesicle
Aspect: anatomical structure

Genes expressed here (18):
- Axin2 (axin 2): (TS25, RNA in situ)
- Cd34 (CD34 antigen): (TS25, RNA in situ)
- Ctnnb1 (catenin beta 1): (TS25, immunohistochemistry) PMID:21936019; (TS28, immunohistochemistry) PMID:21936019
- Dnmt1 (DNA methyltransferase 1): (TS28, RNA in situ); (TS25, RNA in situ) PMID:21905163; 1 more
- Dnmt3a (DNA methyltransferase 3A): (TS25, RNA in situ) PMID:21905163; (TS25, RNA in situ)
- Dnmt3b (DNA methyltransferase 3B): (TS26, RNA in situ); (TS25, RNA in situ) PMID:23920106; 2 more
- Eaf2 (ELL associated factor 2): (TS25, RNA in situ); (TS25, RNA in situ) PMID:21905163
- Ets1 (Ets proto-oncogene 1, transcription factor): (TS25, RNA in situ); (TS25, RNA in situ) PMID:21905163
- Itga6 (integrin alpha 6): (TS25, RNA in situ) PMID:21905163; (TS25, RNA in situ)
- Jag1 (jagged 1): (TS25, RNA in situ) PMID:21905163; (TS25, RNA in situ)
- Kdm1a (lysine (K)-specific demethylase 1A): (TS25, RNA in situ); (TS25, RNA in situ) PMID:21905163; 2 more
- Kdr (kinase insert domain protein receptor): (TS25, RNA in situ) PMID:21905163; (TS25, RNA in situ); 2 more
- Mlh1 (mutL homolog 1): (TS25, RNA in situ) PMID:23920106; (TS28, RNA in situ) PMID:23920106
- Pdgfrb (platelet derived growth factor receptor, beta polypeptide): (TS25, RNA in situ) PMID:21905163; (TS25, RNA in situ)
- Pms2 (PMS1 homolog2, mismatch repair system component): (TS25, RNA in situ) PMID:23920106
- Rac1 (Rac family small GTPase 1): (TS25, RNA in situ) PMID:21905163; (TS25, RNA in situ)
- Rgs5 (regulator of G-protein signaling 5): (TS25, RNA in situ) PMID:21905163; (TS25, RNA in situ)
- Wnt1 (WNT family member 1): (TS25, RNA in situ)
